Organism: Caenorhabditis elegans
Source: WormBase anatomy annotations

Genes expressed here (4):
- hlh-2 (Helix-loop-helix protein hlh-2): WBPaper00002826
- med-1 (GATA-type domain-containing protein): WBPaper00004636
- elt-6 (Transcription factor elt-6): WBPaper00004833
- egl-18 (Putative transcription factor egl-18): WBPaper00004833

Genes expressed here: WBPaper00040986 (25):
B0310.2, cnd-1, die-1, dpl-1, dsl-1, egl-27, eor-1, F16B12.6, F21D5.9, hmg-1.2, irx-1, lin-13, mep-1, mml-1, myrf-2, nfyb-1, pbrm-1, pes-1, pha-4, ref-2, sdz-38, sma-9, swsn-7, T22C8.3, tbx-11

Structure: MSppap
embryonic cell
Identifier: WBbt:0006383
Parent terms: is a embryonic cell
